aortic valve stenosis
Drosophila melanogaster, Alliance of Genome Resources disease annotations

An aortic valve disease that is characterized by narrowing of the heart's aortic valve opening.

Identifier: DOID:1712
Synonyms: aortic stenoses; aortic stenosis; aortic valve stenoses; AS; rheumatic aortic stenosis; rheumatic aortic valve stenosis
Parent terms: is a aortic valve disease; is a Ventricular Outflow Obstruction
Child terms with annotated genes: supravalvular aortic stenosis (15); subvalvular aortic stenosis (101); Calcification of Aortic Valve (1)
Evidence codes: IEA electronic annotation

Associated genes (19):
- CanA-14F (Calcineurin A at 14F): implicated via orthology, IEA based on PPP3CB (Hsa)
- CanA1 (Calcineurin A1): implicated via orthology, IEA based on PPP3CB (Hsa)
- CG13950 (uncharacterized protein): marker via orthology, IEA based on LGALS3 (Hsa)
- Eno (Enolase): marker via orthology, IEA based on Eno3 (Rno)
- Hr96 (Hormone receptor-like in 96): implicated via orthology, IEA based on VDR (Hsa)
- Hsp60A (Heat shock protein 60A): marker via orthology, IEA based on HSPD1 (Hsa)
- Hsp60B (Heat shock protein 60B): marker via orthology, IEA based on HSPD1 (Hsa)
- Hsp60C (Heat shock protein 60C): marker via orthology, IEA based on HSPD1 (Hsa)
- Hsp60D (Heat shock protein 60D): marker via orthology, IEA based on HSPD1 (Hsa)
- hth (homothorax): marker via orthology, IEA based on MEIS2 (Hsa)
- Jarid2 (Jumonji, AT rich interactive domain 2): marker via orthology, IEA based on JARID2 (Hsa)
- NFAT (NFAT nuclear factor): marker via orthology, IEA based on NFATC1 (Hsa)
- Octbeta2R (Octopamine beta2 receptor): marker via orthology, IEA based on ADRB1 (Hsa)
- Octbeta3R (Octopamine beta3 receptor): marker via orthology, IEA based on ADRB1 (Hsa)
- Pp2B-14D (Protein phosphatase 2B at 14D): implicated via orthology, IEA based on PPP3CB (Hsa)
- Ptp61F (Protein tyrosine phosphatase 61F): marker via orthology, IEA based on PTPN1 (Hsa)
- Sp1 (Sp1): marker via orthology, IEA based on SP7 (Hsa)
- sr (stripe): marker via orthology, IEA based on EGR1 (Hsa)
- sxc (super sex combs): marker via orthology, IEA based on OGT (Hsa)

Further genes annotated to more specific terms (117):
- Mlc-c (Myosin light chain cytoplasmic)
- CG14740 (uncharacterized protein)
- SdhD (Succinate dehydrogenase, subunit D)
- Ca-beta (Ca2+-channel-protein-beta-subunit)
- bt (bent)
- CalpA (Calpain-A)
- sqh (spaghetti squash)
- Ca-alpha1D (Ca[2+]-channel protein alpha[[1]] subunit D)
- CG3862 (uncharacterized protein)
- Ance-4 (Ance-4)
- Spn38F (Serpin 38F)
- Snmp2 (Sensory neuron membrane protein 2)
- Spn88Eb (Serpin 88Eb)
- Corin (corin)
- Cyp4d8 (Cytochrome P450 4d8)
- Spn53F (Serpin 53F)
- spo (spook)
- Tm2 (Tropomyosin 2)
- Atg6 (Autophagy-related 6)
- fz3 (frizzled 3)
- Dip-C (Dipeptidase C)
- shu (shutdown)
- ND-49 (NADH dehydrogenase (ubiquinone) 49 kDa subunit)
- Spn28F (Serpin 28F)
- sesB (stress-sensitive B)
- Egfr (Epidermal growth factor receptor)
- Mlp84B (Muscle LIM protein at 84B)
- cher (cheerio)
- Ras85D (Ras oncogene at 85D)
- phtm (phantom)
- Cirl (Calcium-independent receptor for alpha-latrotoxin)
- RNaseZ (Ribonuclease Z)
- flr (flare)
- Lamp1 (Lamp1)
- Ance-3 (Ance-3)
- 5-HT2B (5-hydroxytryptamine (serotonin) receptor 2B)
- Timp (Tissue inhibitor of metalloproteases)
- ND-49L (NADH dehydrogenase (ubiquinone) 49 kDa subunit-like)
- Ance-2 (Ance-2)
- Vinc (Vinculin)
- Cyt-b5-r (Cytochrome b5-related)
- CG32281 (uncharacterized protein)
- ss (spineless)
- Ance-5 (Ance-5)
- Acer (Angiotensin-converting enzyme-related)
- CG13018 (uncharacterized protein)
- CalpB (Calpain-B)
- Cyp304a1 (Cytochrome P450 304a1)
- Ant2 (Adenine nucleotide translocase 2)
- Snmp1 (Sensory neuron membrane protein 1)
- eIF4H1 (eukaryotic translation initiation factor 4H1)
- Tm1 (Tropomyosin 1)
- Orai (orai)
- nec (necrotic)
- CG8545 (uncharacterized protein)
- MnM (myomesin and myosin binding protein)
- Spn43Aa (Serpin 43Aa)
- CG3803 (uncharacterized protein)
- COX6B (Cytochrome c oxidase subunit 6B)
- Egm (Enigma)
- InR (Insulin-like receptor)
- Drice (Death related ICE-like caspase)
- Cyp305a1 (Cytochrome P450 305a1)
- up (upheld)
- CtsL1 (Cathepsin L1)
- eIF4H2 (eukaryotic translation initiation factor 4H2)
- CG11035 (uncharacterized protein)
- CLIP-190 (Cytoplasmic linker protein 190)
- Ance (Angiotensin converting enzyme)
- Dcp-1 (Death caspase-1)
- RfC4 (Replication factor C subunit 4)
- Stim (Stromal interaction molecule)
- Src42A (Src oncogene at 42A)
- CG31715 (uncharacterized protein)
- Nsun5 (Nop2/Sun-like domain containing protein 5)
- csw (corkscrew)
- SNF4Agamma (SNF4/AMP-activated protein kinase gamma subunit)
- Takl1 (Tak1-like 1)
- Spn31A (Serpin 31A)
- jp (junctophilin)
- Cyp303a1 (Cytochrome P450 303a1)
- N (Notch)
- wupA (wings up A)
- Spn28Db (Serpin 28Db)
- LIMK1 (LIM domain kinase 1)
- Lztr1 (Leucine zipper like transcription regulator 1)
- spok (spookier)
- CG10903 (uncharacterized protein)
- Spn28B (Serpin 28B)
- CG18528 (uncharacterized protein)
- Spn55B (Serpin 55B)
- Act88F (Actin 88F)
- jar (jaguar)
- Mlc2 (Myosin light chain 2)
- Spn28Da (Serpin 28Da)
- Spn27A (Serpin 27A)
- Cam (Calmodulin)
- CG42376 (uncharacterized protein)
- Ho (Heme oxygenase)
- Decay (Death executioner caspase related to Apopain/Yama)
- dlg1 (discs large 1)
- RfC3 (Replication factor C subunit 3)
- Spn42Dd (Serpin 42Dd)
- kdn (knockdown)
- Fhos (Formin homology 2 domain containing)
- Spn88Ea (Serpin 88Ea)
- ND-B14.5AL (NADH dehydrogenase (ubiquinone) B14.5 A subunit-like)
- CG7423 (uncharacterized protein)
- Scox (Synthesis of cytochrome c oxidase)
- Tak1 (TGF-beta activated kinase 1)
- Spn47C (Serpin 47C)
- ND-B14.5A (NADH dehydrogenase (ubiquinone) B14.5 A subunit)
- CtsL4 (Cathepsin L4)
- Mhc (Myosin heavy chain)
- CG3764 (uncharacterized protein)
- Act57B (Actin 57B)
- Mlc1 (Myosin alkali light chain 1)
